Pfeiffer syndrome
Xenopus laevis, Alliance of Genome Resources disease annotations

An acrocephalosyndactylia that has material basis in mutations in the FGFR1 and FGFR2 gene which results in premature fusion located in skull.

Identifier: DOID:14705
Synonyms: acrocephalosyndactylia type V; acrocephalosyndactyly, type 5; acrocephalosyndactyly, type V; ACS5; ACS V; Noack syndrome
Parent terms: is a autosomal dominant disease; is a acrocephalosyndactylia
Evidence codes: IEA electronic annotation

Associated genes (4):
- fgfr1.L (fibroblast growth factor receptor 1 L homeolog): implicated via orthology, IEA based on FGFR1 (Hsa)
- fgfr1.S (fibroblast growth factor receptor 1 S homeolog): implicated via orthology, IEA based on FGFR1 (Hsa)
- fgfr2.L (fibroblast growth factor receptor 2 L homeolog): implicated via orthology, IEA based on FGFR2 (Hsa)
- fgfr2.S (fibroblast growth factor receptor 2 S homeolog): implicated via orthology, IEA based on FGFR2 (Hsa)
